Gene list: regulation of mitochondrial membrane potential
Species: Homo sapiens
Database: Harmonizome dataset GO Biological Process Annotations 2025
Description: Any process that modulates the establishment or extent of the mitochondrial membrane potential, the electric potential existing across the mitochondrial membrane arising from charges in the membrane itself and from the charges present in the media on either side of the membrane. (Gene Ontology, GO_0051881)
Link: http://amigo.geneontology.org/amigo/term/GO:0051881
Set type: biological process
Association: gene-biological process associations from curated gene annotations
Measurement: association by literature curation

Genes (36):
ABCD1, ABL1, ARL6IP5, ATP5IF1, BAD, BAK1, BAX, BCL2, BCL2L1, BCO2, CCN6, CDKN2A, LRRK2, MAPT, MTLN, OPRD1, PARK7, PID1, PINK1, PIP5KL1, PMAIP1, PPA2, PRDX3, PRELID1, PYCR1,
RNF122, RTL10, SLC25A33, SLC25A36, SLC4A11, SOD1, SPART, STOX1, TUSC2, UBB, VCP
